OLIG1 (oligodendrocyte transcription factor 1)
Homo sapiens, ChEA3 tissue library, skin

Content: genes co-expressed with the factor in samples of this tissue

Co-expressed genes (300):
CST2, CT47A10, CT47A2, CT47A3, CT47A4, CT47A5, CT47A8, CT47A9, GAGE12J, CT47A11, ANKRD26P1, RP13-77O11.8, SSX15P, CEACAM1, RGS1, ASPNAT, RARRES2P6, PRR23A, SOX8, EN2, NES, MTTP, MARCKSL1, NKAIN4, PRSS33,
EFNA2, KRTAP19-1, DLL3, POU3F2, LRRC55, DPYSL5, GBX2, RP11-548K12.13, POU3F4, SOX1, PRTG, SNX18P9, CNTFR, APOC4-APOC2, NCAN, SOX3, CRB2, LRRC4B, KLHDC8A, SEMA5B, CTNND2, TMEM151B, RP11-738O11.13, APC2, SEPTIN3,
EFCC1, PCDH19, SMOC1, CDHR2, CPNE4, NEUROG2, RFX4, RP11-216N14.5, CELF3, PREX1, CNPY1, IGDCC3, RP11-555K2.1, ARK2C, ILDR2, GAGE12H, PEG10, POU3F3, HNRNPUP1, MSI1, RP11-98L5.4, SPSB4, OR9G1, TIGD4, DKKL1,
ELK2BP, RP11-126O22.6, RP11-126O22.9, RP11-126O22.4, HSD3BP4, RP11-126O22.11, ALB, AC079776.6, ALPI, CYP4F27P, RP11-126O22.10, RP11-261C10.8, GAGE13, POM121L3P, CTD-2278I10.6, C1QTNF8, VN1R13P, FOLH1, SHD, GUCA2A, KRT8P20, LCT, B4GALNT4, CCL25, KCNC1,
OR1R1, RNF186, SIGLEC12, IGFBPL1, RP11-320N7.1, CDHR5, GSX1, ABCG8, TTYH1, SCRT1, LY6H, RP11-402P6.12, KRT8P7, EPCIP, ACY3, SERBP1P4, APOA4, CACYBPP3, REG1B, OR2R1P, RP11-164C12.1, RP11-388G3.1, SLC6A19, RP11-368M16.5, PCDH8,
PTPRZ1, RP11-486O13.3, MEP1A, COL2A1, PRAMEF31P, ENPP7, NXPH1, TRAPPC13P1, IGKV1OR10-1, PLCH1, RP11-329N22.2, ST8SIA2, DTX4, ADCY1, TKTL1, TUBA1A, GDF15, PRAME, DCC, MRPS21P1, CRISP1, TAAR3P, TOX3, DPEP1, GREB1,
POLR2MP1, SOX11, CACNG4, BTBD17, CLRN3, UGT2A3, LRRTM3, STMN3, RHBDF1P1, PCDH15, RP11-166N6.3, CTXN1, DPYS, UGT2B17, RP11-407N17.3, CYP2C19, RP4-809F18.1, MEP1B, GAGE2A, APOB, DSCR8, CKB, OR8B12, ST6GALNAC5, PAX5,
RP11-433A19.2, RP11-566F5.1, NTSR2, DPYSL4, ABTB2, SI, BRSK2, RFPL4B, RP11-314A15.2, BASP1P1, PODXL2, MANEAL, XCL1, RP11-494M8.1, RP1-161N10.1, FXYD6, RPL13P4, AC010646.3, CSPG4P3Y, Z83313.1, CUBNP2, CTB-23I7.2, SMIM24, MACROH2A2, TMEM121B,
RBP2, ZC2HC1B, KCNH8, AQP10, GPA33, RP6-159A1.2, RP11-747H12.3, MMD2, ORM1, CCDC177, FABP1, FGG, CSPG4P4Y, PPBP, TMEM200C, MGAT3, FRG2JP, BAAT, RP11-290H9.2, KCNQ2, GUCA2B, SSX1, TLX1, RGMA, RP11-1094M14.7,
BNIP5, LPL, RP5-837I24.1, ABCD1, C4orf51, PTPRD, WSCD1, SOX21, RHBDL3, RP11-364B14.3, UTS2, SIPA1L2, ZNF402P, AC018892.9, CHRNB2, CRMP1, APOC2, LCMT2, ZBTB12, GXYLT1P3, VCX, CTC-398G3.6, PASD1, MTATP8P2, DUSP4,
PTPRN2, GREB1L, SLC13A2, ISYNA1, MEX3A, DBX1, SNHG32, RP11-365H23.1, KRT8P31, RP11-388K12.3, UBE2SP1, TUBB2B, PAEP, LYPD1, GAP43, MYO1A, NR0B2, TSPAN11, FIGNL2, GALP, PAICSP6, CACNG7, AC108059.4, KLHL14, AOC1,
FREM1, CH17-140K24.8, RGS16, CKS1BP6, YBX3P1, CTD-2144E22.11, CD300A, SNX18P13, CTC-295J13.3, IL12RB2, OR5AK4P, DOT1L, CYCSP45, CYP3A4, TTBK1, MUC17, MLC1, MSI2, FGFBP3, NEDD9, APLP1, XAGE1B, PKDREJ, LGI2, CBX3P1
